Relations of Homo sapiens URB1 in curated interaction databases, through Pathway Commons

URB1 interacts with ABT1 (BioGRID) [PMID 33961781]; ADARB1 (BioGRID) [PMID 33961781]; ANLN (BioGRID) [PMID 31586073]; ANOS1 (BioGRID) [PMID 33961781]; APEX1 (BioGRID) [PMID 34079125]; APOBEC3C (BioGRID) [PMID 33961781]; AURKAIP1 (IntAct/BioGRID) [PMID 29568061]; BAG6 (IntAct/BioGRID) [PMID 26496610]; BIRC3 (BioGRID) [PMID 30948266]; CCDC59 (IntAct/BioGRID) [PMID 28514442, 33961781]; CDC23 (IntAct/BioGRID) [PMID 26496610]; CENPA (BioGRID) [PMID 34079125]; CHMP4B (BioGRID) [PMID 31586073]; CIT (BioGRID) [PMID 31586073]; COIL (BioGRID) [PMID 34079125]; CTNNB1 (BIND) [PMID 15304487]; DCPS (BioGRID) [PMID 29478914]; DDX21 (BioGRID) [PMID 33961781]; DDX23 (BioGRID) [PMID 34079125]; DDX55 (BioGRID) [PMID 33961781]; DDX60 (IntAct/BioGRID) [PMID 30833792]; DENND4A (BIND) [PMID 14980218]; DGKZ (BioGRID) [PMID 33961781]; DHX40 (BioGRID) [PMID 34079125]; DNAJB6 (BioGRID) [PMID 33957083].
URB1 interacts with DOT1L (BioGRID) [PMID 35850772]; E2F4 (BIND) [PMID 15525513, 15782160]; EFNA4 (BioGRID) [PMID 33961781]; EIF2AK2 (IntAct/BioGRID) [PMID 32707033]; EIF6 (BioGRID) [PMID 34079125]; ESR1 (BIND/IntAct/BioGRID) [PMID 15304487, 15345050, 16009131, 31527615]; ESR2 (BioGRID) [PMID 29509190]; FBL (IntAct/BioGRID) [PMID 29568061, 34079125]; FGF13 (BioGRID) [PMID 33961781]; FGF3 (IntAct/BioGRID) [PMID 28514442, 33961781]; FGF8 (IntAct/BioGRID) [PMID 28514442, 33961781]; FGFBP1 (BioGRID) [PMID 33961781]; FLT1 (IntAct/BioGRID) [PMID 35384245]; FLT3 (IntAct/BioGRID) [PMID 35384245]; FOXA1 (BIND) [PMID 16009131]; FPR1 (BioGRID) [PMID 33961781]; GPR17 (BioGRID) [PMID 33961781]; GPR182 (BioGRID) [PMID 33961781]; GRWD1 (BioGRID) [PMID 29991511]; H1-2 (BioGRID) [PMID 33961781]; H2AB2 (BioGRID) [PMID 33961781]; H2AB3 (BioGRID) [PMID 33961781]; H3-4 (BIND) [PMID 15680324]; H4C1 (BIND/BioGRID) [PMID 15345777, 30804502]; H4C11 (BIND/BioGRID) [PMID 15345777, 30804502].
URB1 interacts with H4C12 (BIND/BioGRID) [PMID 15345777, 30804502]; H4C13 (BIND/BioGRID) [PMID 15345777, 30804502]; H4C14 (BIND/BioGRID) [PMID 15345777, 30804502]; H4C15 (BIND/BioGRID) [PMID 15345777, 30804502]; H4C16 (BIND/BioGRID) [PMID 15345777, 30804502]; H4C2 (BIND/BioGRID) [PMID 15345777, 30804502]; H4C3 (BIND/BioGRID) [PMID 15345777, 30804502]; H4C4 (BIND/BioGRID) [PMID 15345777, 30804502]; H4C5 (BIND/BioGRID) [PMID 15345777, 30804502]; H4C6 (BIND/BioGRID) [PMID 15345777, 30804502]; H4C8 (BIND/BioGRID) [PMID 15345777, 30804502]; H4C9 (BIND/BioGRID) [PMID 15345777, 30804502]; HEATR6 (BIND) [PMID 16009131]; HNRNPCL2 (BioGRID) [PMID 33961781]; IFI16 (BioGRID) [PMID 25693804]; ILF3 (BioGRID) [PMID 33961781]; KIF14 (IntAct/BioGRID) [PMID 26496610, 31586073]; KIF20A (BioGRID) [PMID 31586073]; LGALS9 (BioGRID) [PMID 31995728]; LGR4 (BioGRID) [PMID 24639526]; LLPH (BioGRID) [PMID 33961781]; LMBR1L (BioGRID) [PMID 31073040]; MACROH2A2 (IntAct/BioGRID) [PMID 28514442, 33961781]; MAGEB2 (BioGRID) [PMID 33961781]; MAPK6 (IntAct/BioGRID) [PMID 21900206].
URB1 interacts with MECP2 (IntAct/BioGRID) [PMID 28514442, 33961781]; MED1 (BIND) [PMID 15989967]; MED11 (BIND) [PMID 15989967]; MED19 (BIND) [PMID 15989967]; MED21 (BIND) [PMID 15989967]; MED25 (BIND) [PMID 15989967]; MEN1 (BioGRID) [PMID 35850772]; MNDA (IntAct/BioGRID) [PMID 25665578]; MYC (BioGRID) [PMID 29467282, 36424410]; NCK1 (IntAct) [PMID 17474147]; NEIL1 (BioGRID) [PMID 33961781]; NIFK (BioGRID) [PMID 34079125]; NLRP3 (IntAct/BioGRID) [PMID 26496610]; NOL8 (IntAct/BioGRID) [PMID 28514442, 33961781]; NOP2 (BioGRID) [PMID 33961781]; NOP56 (IntAct/BioGRID) [PMID 26496610, 34079125]; NPM1 (IntAct/BioGRID) [PMID 26186194, 28514442, 33961781]; NPM3 (BioGRID) [PMID 33961781]; NXF1 (BioGRID) [PMID 22658674]; OBSL1 (BioGRID) [PMID 24711643]; OCIAD1 (BioGRID) [PMID 33961781]; PADI4 (BIND) [PMID 15345777]; PARP1 (BioGRID) [PMID 34079125]; PLEKHO1 (IntAct/BioGRID) [PMID 28514442, 33961781]; POLR1E (BioGRID) [PMID 34079125].
URB1 interacts with POLR1G (BioGRID) [PMID 34079125]; POLR2A (BIND) [PMID 15899964, 16009131]; PPP4C (IntAct/BioGRID) [PMID 26496610]; PRC1 (BioGRID) [PMID 31586073]; PRKRA (BioGRID) [PMID 33961781]; RARA (BioGRID) [PMID 26186194, 28514442, 33961781]; RBL2 (BIND) [PMID 15525513]; RBM34 (IntAct/BioGRID) [PMID 28514442, 33961781]; RBM4 (IntAct/BioGRID) [PMID 28514442, 33961781]; RCHY1 (BioGRID) [PMID 34091597]; RNF123 (BioGRID) [PMID 29676528]; RPL10A (BioGRID) [PMID 26186194]; RPL13 (BioGRID) [PMID 33961781]; RPL13A (BioGRID) [PMID 33961781]; RPL14 (BioGRID) [PMID 26186194]; RPL15 (BioGRID) [PMID 33961781]; RPL18 (IntAct/BioGRID) [PMID 28514442, 33961781]; RPL18A (IntAct/BioGRID) [PMID 28514442, 33961781]; RPL22 (BioGRID) [PMID 33961781]; RPL23AP32 (BioGRID) [PMID 33961781]; RPL26L1 (BioGRID) [PMID 33961781]; RPL28 (BioGRID) [PMID 33961781]; RPL3 (BioGRID) [PMID 33961781]; RPL31 (BioGRID) [PMID 34079125]; RPL36 (BioGRID) [PMID 33961781].
URB1 interacts with RPL4 (BioGRID) [PMID 33961781]; RPLP0 (BioGRID) [PMID 33961781]; RPS14 (BioGRID) [PMID 33961781]; RPS24 (BioGRID) [PMID 34079125]; RPS6 (IntAct/BioGRID) [PMID 29568061, 34079125]; RRP1B (IntAct) [PMID 20926688]; RRP8 (IntAct/BioGRID) [PMID 28514442, 33961781]; SIRT7 (BioGRID) [PMID 22586326]; SNRNP40 (BioGRID) [PMID 37689310]; SORT1 (IntAct/BioGRID) [PMID 26496610]; SP1 (BIND) [PMID 14980218]; SRPK3 (IntAct/BioGRID) [PMID 32707033]; SRSF6 (BioGRID) [PMID 33961781]; STAU1 (BioGRID) [PMID 30948266, 36232890]; SURF6 (BioGRID) [PMID 33961781]; TAB1 (IntAct/BioGRID) [PMID 21900206]; TACSTD2 (BioGRID) [PMID 33961781]; TAF1 (BIND) [PMID 15899964]; TCF7L2 (IntAct/BioGRID) [PMID 30833792]; TFG (IntAct/BioGRID) [PMID 26496610]; TNIP2 (BioGRID) [PMID 27609421]; TOP3B (BioGRID) [PMID 35748872]; TP53 (BIND) [PMID 14980218]; TRIM67 (BioGRID) [PMID 36215168]; VIRMA (BioGRID) [PMID 29507755].
URB1 interacts with ZNF330 (BioGRID) [PMID 34079125]; ZNF467 (BioGRID) [PMID 33961781]; ZNF48 (BioGRID) [PMID 33961781]; ZNF512 (IntAct/BioGRID) [PMID 28514442, 33961781]; ZNF653 (BioGRID) [PMID 33961781]; ZNF668 (BioGRID) [PMID 33961781].